Gene list: GOBP_NEUTROPHIL_HOMEOSTASIS
Species: Homo sapiens
Database: MSigDB 2026.2.Hs, GO biological process
Description: neutrophil homeostasis
Exact source: GO:0001780

Members (13):
ANXA1, BTK, FCAR, HCAR2, HMGB1, IL6, MPL, MTHFD1, PDE4B, PIK3CB, PIK3CD, SH2B3, XKR8
